Organism: Homo sapiens
Source: DGIdb

Targets (9):
- HTR1A (5-hydroxytryptamine receptor 1A): agonist; GuideToPharmacology
- HTR1B (5-hydroxytryptamine receptor 1B): agonist; GuideToPharmacology
- HTR1D (5-hydroxytryptamine receptor 1D): agonist; GuideToPharmacology
- HTR1E (5-hydroxytryptamine receptor 1E): agonist; GuideToPharmacology
- HTR1F (5-hydroxytryptamine receptor 1F): agonist; GuideToPharmacology
- HTR2A (5-hydroxytryptamine receptor 2A): agonist; GuideToPharmacology
- HTR2B (5-hydroxytryptamine receptor 2B): agonist; GuideToPharmacology
- HTR2C (5-hydroxytryptamine receptor 2C): agonist; GuideToPharmacology
- HTR6 (5-hydroxytryptamine receptor 6): agonist; GuideToPharmacology

Compound: BRL-15572
